Compound: finasteride
Species: Homo sapiens
Database: Probes & Drugs

Targets (18):
- ABCB11 (ATP binding cassette subfamily B member 11): biochemical pActivity 4.55; cellular pActivity 4.55
- ABCC4 (ATP binding cassette subfamily C member 4 (PEL blood group)): cellular pActivity 4.29
- ADORA3 (adenosine A3 receptor): biochemical pActivity 4.89
- AKR1D1 (aldo-keto reductase family 1 member D1): inhibitor
- BLM (BLM RecQ like helicase): biochemical pActivity 8.55
- CHRM1 (cholinergic receptor muscarinic 1): cellular pActivity 4.53
- CYP2C19 (cytochrome P450 family 2 subfamily C member 19): cellular pActivity 6.0
- CYP2C9 (cytochrome P450 family 2 subfamily C member 9): cellular pActivity 5.7
- CYP3A4 (cytochrome P450 family 3 subfamily A member 4): biochemical pActivity 5.7
- HSD3B1 (hydroxy-delta-5-steroid dehydrogenase, 3 beta- and steroid delta-isomerase 1): biochemical pActivity 4.96
- LMNA (lamin A/C): biochemical pActivity 5.25
- MAPK1 (mitogen-activated protein kinase 1): biochemical pActivity 5.2
- NFKB1 (nuclear factor kappa B subunit 1): biochemical pActivity 4.55
- RORC (RAR related orphan receptor C): biochemical pActivity 5.4
- SRD5A1 (steroid 5 alpha-reductase 1): inhibitor; biochemical pActivity 6.82; cellular pActivity 6.44
- SRD5A2 (steroid 5 alpha-reductase 2): inhibitor; biochemical pActivity 7.84; cellular pActivity 7.56; drug target
- SRD5A3 (steroid 5 alpha-reductase 3): inhibitor
- THPO (thrombopoietin): biochemical pActivity 5.0
